Organism: Homo sapiens
Source: Gene Ontology annotations
Aspect: biological process
Evidence codes: IEA electronic annotation; IEP expression pattern; ISS sequence or structural similarity

Genes annotated directly (7):
- APLNR (apelin receptor): involved in, ISS; IEA
- EFEMP2 (EGF-like fibulin extracellular matrix protein 2): involved in, ISS; IEA
- HECTD1 (HECT domain E3 ubiquitin protein ligase 1): acts upstream of or within, ISS
- PDE2A (phosphodiesterase 2A): acts upstream of or within, ISS
- PKD2 (polycystin 2, transient receptor potential cation channel): involved in, IEP PMID:11891195
- ROBO1 (roundabout guidance receptor 1): involved in, ISS
- ROBO2 (roundabout guidance receptor 2): involved in, ISS

Genes annotated directly: involved in, IEA (4):
- COL3A1 (collagen type III alpha 1 chain)
- EDNRA (endothelin receptor type A)
- EGR2 (early growth response 2)
- LOXL1 (lysyl oxidase like 1)

Further genes annotated to more specific terms (26):
ACVRL1, ADAMTS9, BMPR1A, CHRD, DLL4, ENG, FOXH1, HES1, HEY1, HEY2, JAG1, LRP1, MIR143, MIR145, MYLK, NGFR, NKX3-1, PDGFRB, PROX1, RBPJ, SOX4, TBX1, TBX2, TFAP2B, TGFB2,
TGFBR2

GO term: aorta development
The progression of the aorta over time, from its initial formation to the mature structure. An aorta is an artery that carries blood from the heart to other parts of the body.
Identifier: GO:0035904
Parent terms: is a artery development
Child terms with annotated genes: ascending aorta development (4); descending aorta development (1); dorsal aorta development (9); aorta morphogenesis (25)
